Organism: Saccharomyces cerevisiae S288C
Source: Gene Ontology annotations
Aspect: biological process
Evidence codes: IDA direct assay

Genes annotated directly (1):
- EFB1 (translation elongation factor 1 subunit beta): involved in, IDA (has input TEF2; has input TEF1) PMID:19095653

Further genes annotated to more specific terms (2):
- BIL2 (Bil2p)
- HOF1 (formin-binding protein HOF1)

GO term: negative regulation of actin filament bundle assembly
Any process that stops, prevents, or reduces the frequency, rate or extent of the assembly of actin filament bundles.
Identifier: GO:0032232
Synonyms: down regulation of actin filament bundle formation; down-regulation of actin filament bundle formation; downregulation of actin filament bundle formation
Parent terms: is a regulation of actin filament bundle assembly; is a negative regulation of cytoskeleton organization; is a negative regulation of supramolecular fiber organization
Regulates: negatively regulates actin filament bundle assembly
Child terms with annotated genes: negative regulation of formin-nucleated actin cable assembly (2)
